Organism: Homo sapiens
Source: Harmonizome dataset GO Biological Process Annotations 2023
Set type: biological process
Association: gene-biological process associations from curated gene annotations
Measurement: association by literature curation

Genes (19):
RNF168, NELFB, EAPP, PARP1, HEXIM1, SUPT4H1, VHL, HNRNPU, SIRT6, NELFA, RNF8, LARP7, SUPT5H, WDR82, RECQL5, ZC3H4, NELFCD, TCERG1, NELFE

Set: negative regulation of DNA-templated transcription, elongation
Any process that stops, prevents, or reduces the frequency, rate or extent of transcription elongation, the extension of an RNA molecule after transcription initiation and promoter clearance by the addition of ribonucleotides catalyzed by a DNA-dependent RNA polymerase. (Gene Ontology, GO_0032785)
Link: http://amigo.geneontology.org/amigo/term/GO_0032785
